Organism: Saccharomyces cerevisiae S288C
Source: Alliance of Genome Resources disease annotations
Evidence codes: IEA electronic annotation

Associated genes (2):
- EST2 (telomerase reverse transcriptase): marker via orthology, IEA based on TERT (Hsa)
- RAT1 (ssRNA exonuclease RAT1): marker via orthology, IEA based on XRN2 (Hsa)

Disease: leiomyosarcoma
A smooth muscle cancer that can arise almost anywhere in the body, but is most common in the uterus, abdomen, or pelvis.
Identifier: DOID:1967
Synonyms: leiomyosarcomas
Parent terms: is a sarcoma; is a smooth muscle cancer
